Organism: Homo sapiens
Source: Harmonizome dataset TargetScan Predicted Conserved microRNA Targets
Set type: microRNA
Association: target gene-microRNA associations predicted using conserved miRNA seed sequences
Measurement: association by computational motif search

Genes (224):
ZBTB2, TDRKH, ZDHHC7, IGSF1, BCORL1, HNRNPD, LFNG, SIAH2, NOS1, IRAK1, LRP2, DCAF12, KLF7, LCOR, NRAS, FBXW2, EIF4G2, SLC10A3, KDM2B, SMAD4, MTRES1, CD80, USP3, NUMB, ATG12,
TRAF6, SRP14, STRBP, FAF2, ERBB4, ZNF367, UHRF1, PCDH1, ESYT2, PAQR9, DNPEP, RABGAP1, PSMD3, NEMP1, ACKR2, ABL2, VASN, MICU1, ZNF512B, SBSPON, SLC2A3, IER5L, C17orf78, RFTN2, GDNF,
KIF24, CALHM5, FAXDC2, STC1, C5orf46, CASK, GNL1, PM20D2, AP3M2, SH3GL2, NOVA1, CARD10, YLPM1, MIMS1, TMEM120B, LRTOMT, SORT1, NF2, DCDC1, ROBO1, SLC39A1, ARLN, BIVM, GRID1, LRRTM2,
CDS1, ARMC8, FZD1, APPL1, GOSR1, SLITRK2, ZNRF3, TANC2, ADARB1, ARMH3, PTGFRN, KCTD15, RNASEL, GALNT10, ALX4, NPR3, ZC3H6, MYBL1, GAS7, STRA13, NFIX, CASZ1, PRC1, SEC23IP, SP8,
LRRC15, SRRM4, BAG1, VBP1, MPPE1, CAMSAP1, SLC38A1, FLOT2, RCSD1, SNX21, DYNLL2, ZFYVE1, CAPN14, CNTFR, BCL11A, FAM43A, ITGAV, STRN, GLYATL3, SMYD5, CUX1, NAIF1, MED1, PHOX2B, ZNF532,
METTL21A, JAZF1, HNRNPUL2, MYT1, DGKG, TLN2, CEP170B, TAF9B, TMEM33, GABPA, PALD1, RIMS2, THAP3, PRKCE, KCNIP3, SRSF12, PPP1R11, WWC2, TLCD2, KPNA6, BNC1, RUNX1T1, PBX2, SEMA3G, SSTR1,
ELAVL1, SDK1, FRYL, FBXO28, NOTCH2, ZC3H12B, ZNF148, USP47, CSF1R, KBTBD3, CDC42BPA, PLEKHH2, VAT1, EARS2, STX3, ATG7, BTG2, SLITRK3, SLITRK4, CCNJ, TTPAL, CELF3, ARL8A, SIN3A, SMARCA5,
NUCKS1, DDHD1, DLGAP2, NRP2, SLCO3A1, GGA2, BEND4, NPAS4, CELF2, SCN3B, LIN28A, MAPT, DCTN5, PPM1A, RNF4, SYT1, RIPOR2, SOX5, EHF, WASF3, MMP16, TTL, KDM6B, ST8SIA4, EDNRB,
QKI, TRDMT1, KMT2D, KCMF1, DNAL1, NRIP3, EIF5A2, MYO6, ZNF652, CCDC6, MYO5A, WASF2, C17orf75, MLXIP, MTDH, SH3TC2, GRSF1, SEPTIN3, TLCD5, RRM2B, HIC2, CDON, NSD1, XIAP

Set: hsa-miR-146a
Link: http://www.targetscan.org/cgi-bin/targetscan/vert_70/targetscan.cgi?mirg=hsa-miR-146a
